Organism: Caenorhabditis elegans
Source: Alliance of Genome Resources curated wild-type expression

Genes expressed here (1):
- dig-1 (Mesocentin): (Nematoda Life Stage, in situ reporter) PMID:16887823

Structure: SM2L.pap
post-embryonic cell of pedigree SM2L.pap
Identifier: WBbt:0007322
Parent terms: is a post-embryonic cell
